Organism: Xenopus tropicalis
Source: Gene Ontology annotations
Aspect: biological process
Evidence codes: IBA biological aspect of ancestor; IEA electronic annotation; ISS sequence or structural similarity

Genes annotated directly (2):
- galr1 (galanin receptor 1): acts upstream of or within, IEA
- selenot (selenoprotein T): acts upstream of or within, ISS

Genes annotated directly: involved in, IBA (60):
ptgdr, ptger2, LOC100491716, ptger1, agtr1, LOC116412385, LOC101733670, LOC108648117, LOC101732960, LOC100491504, adra1d, LOC116412382, rxfp4, LOC100491170, ackr4, ccr9, LOC116407993, LOC116412386, LOC100489149, cxcr3, LOC101733812, adra1b, ptger4, ccr3, LOC100490494,
LOC116412387, ccr8, c3ar1, LOC116412268, ccr6, cxcr2, fpr3, ccr2, cxcr4, LOC108648060, LOC116412271, ptger3, cmklr2, gpr25, LOC101731906, ccr7, LOC116408072, LOC116407926, aplnr, cxcr5, ptgir, adra1a, LOC101732071, agtr2, cmklr1,
bdkrb2, LOC116407925, tbxa2r, LOC116412269, ptgfr, ltb4r, calcr, ccr10, LOC100491339, c5ar1

GO term: positive regulation of cytosolic calcium ion concentration
Any process that increases the concentration of calcium ions in the cytosol.
Identifier: GO:0007204
Synonyms: cytosolic calcium ion concentration elevation; elevation of calcium ion concentration in cytosol; elevation of cytosolic calcium ion concentration
Parent terms: is a regulation of biological quality
